# positive regulation of axon regeneration

Organism: Gallus gallus
Source: Gene Ontology annotations
Aspect: biological process
Evidence codes: IBA biological aspect of ancestor; IEA electronic annotation

Any process that activates, maintains or increases the rate of axon regeneration.

Genes annotated directly (2):
- SCARF1 (scavenger receptor class F member 1): involved in, IEA
- CNTF (ciliary neurotrophic factor): involved in, IBA

Identifier: GO:0048680
Synonyms: up regulation of axon regeneration; up-regulation of axon regeneration; upregulation of axon regeneration
Parent terms: is a positive regulation of response to external stimulus; is a regulation of axon regeneration; is a positive regulation of neuron projection regeneration; is a positive regulation of response to wounding
Regulates: positively regulates axon regeneration
